Small intestinal stenosis
Homo sapiens, Human Phenotype Ontology gene annotations

The narrowing or partial blockage of a portion of the small intestine.

Identifier: HP:0012848
Synonyms: Narrowing of small intestine
Parent terms: is a Abnormal small intestine morphology
Child terms with annotated genes: Duodenal stenosis (28)

Genes with this phenotype in their diseases (1):
- AK2 (adenylate kinase 2): reticular dysgenesis (OMIM:267500, 1/1)

Further genes annotated to more specific terms (28):
- BRCA1 (BRCA1 DNA repair associated)
- BRCA2 (BRCA2 DNA repair associated)
- BRIP1 (BRCA1 interacting DNA helicase 1)
- CDC45 (cell division cycle 45)
- ERCC4 (ERCC excision repair 4, endonuclease catalytic subunit)
- FAAP100 (FA core complex associated protein 100)
- FANCA (FA complementation group A)
- FANCB (FA complementation group B)
- FANCC (FA complementation group C)
- FANCD2 (FA complementation group D2)
- FANCE (FA complementation group E)
- FANCF (FA complementation group F)
- FANCG (FA complementation group G)
- FANCI (FA complementation group I)
- FANCL (FA complementation group L)
- FANCM (FA complementation group M)
- FOXF1 (forkhead box F1)
- MAD2L2 (mitotic arrest deficient 2 like 2)
- PALB2 (partner and localizer of BRCA2)
- RAD51 (RAD51 recombinase)
- RAD51C (RAD51 paralog C)
- RFWD3 (ring finger and WD repeat domain 3)
- SLX4 (SLX4 structure-specific endonuclease subunit)
- SMAD4 (SMAD family member 4)
- STRA6 (signaling receptor and transporter of retinol STRA6)
- UBE2T (ubiquitin conjugating enzyme E2 T)
- WNT7B (Wnt family member 7B)
- XRCC2 (X-ray repair cross complementing 2)
